Set: Tonsil-L2-unknown
Species: Homo sapiens
Database: Enrichr library Azimuth 2023
Set type: marker genes of a cell type
Resource: https://azimuth.hubmapconsortium.org/

Genes (9):
- ENTREP1 (endosomal transmembrane epsin interactor 1)
- LAMC2 (laminin subunit gamma 2)
- MAGI2-AS3 (MAGI2 antisense RNA 3)
- NFASC (neurofascin)
- PDLIM3 (PDZ and LIM domain 3)
- PLOD2 (procollagen-lysine,2-oxoglutarate 5-dioxygenase 2)
- PRRX1 (paired related homeobox 1)
- SELE (selectin E)
- SLC22A3 (solute carrier family 22 member 3)
